Organism: Homo sapiens
Source: Alliance of Genome Resources disease annotations
Evidence codes: IAGP association of genotype and phenotype; IEA electronic annotation

Associated genes (1):
- LYRM7 (LYR motif containing 7): implicated via orthology, IEA based on MZM1 (Sce) | implicated, IAGP

Disease: mitochondrial complex III deficiency nuclear type 8
A mitochondrial complex III deficiency characterized by childhood onset of progressive neurodegeneration that has material basis in homozygous mutation in the LYRM7 gene on chromosome 5q23.
Identifier: DOID:0080117
Synonyms: MC3DN8
Parent terms: is a mitochondrial complex III deficiency
